Organism: Rattus norvegicus
Source: Rat Genome Database disease ontology annotations (part 1 of 2)
Further genes annotated only to more specific terms: 391
Evidence codes: IDA direct assay; IEP expression pattern; ISO sequence orthology; ISS sequence or structural similarity

Genes annotated directly (499):
- Rtel1 (regulator of telomere elongation helicase 1): ISO PMID:25231748
- Coasy: ISO from ClinVar PMID:25741868
- Cfap418: ISO from ClinVar PMID:28492532
- Bap1: ISO from ClinVar PMID:28492532
- Wnk4: ISO from ClinVar PMID:25741868
- Ifna1: ISO from CTD PMID:15176220
- Usp18: ISO from ClinVar PMID:25741868
- Ggt1: disease progression, ISO PMID:6120756
- Gna11: ISO from CTD PMID:23432625
- Fto: ISO from ClinVar; ISO from CTD PMID:23455637
- Ddit4l: ISO from CTD PMID:16778180
- Stx17: ISO from CTD PMID:18641652
- Col6a2: ISO from ClinVar PMID:12840783
- Card9: ISO from ClinVar PMID:25741868
- Myd88: treatment, ISO PMID:20823152
- Cyp1b1: ISO from ClinVar PMID:10655546; ISO from CTD PMID:17145863
- Chek2: ISO from ClinVar PMID:10617473
- Grhl2: ISO from ClinVar PMID:24033266
- Notch1: ISO from ClinVar PMID:15472075
- Asf1a: ISO from CTD PMID:22535842
- Eif1ad: ISO from CTD PMID:22535842
- Tp53: ISO from ClinVar; ISO from ClinVar PMID:10064694; ISO from ClinVar PMID:10411893; 15 more
- Sptbn2: ISO from ClinVar PMID:25741868
- Lacc1: ISO from ClinVar PMID:25741868
- Col11a1: ISO from ClinVar PMID:25073711
- Depdc5 (DEP domain containing 5, GATOR1 subcomplex subunit): ISO from ClinVar PMID:16199547
- Col9a2: ISO from ClinVar PMID:28492532
- Klrb1a: ISO from CTD PMID:17295095
- Ptprt: ISO from ClinVar PMID:25393105
- Rap1gap: ISO from CTD PMID:19147557; ISO PMID:19147557
- Otof: ISO from ClinVar PMID:18381613
- Itga7: ISO from ClinVar PMID:24033266
- Mllt10: ISO from ClinVar; ISO from CTD PMID:22535842
- Myh9: ISO from ClinVar PMID:25741868
- Myh6: ISO from ClinVar PMID:20656787
- Hace1: ISO from ClinVar PMID:25741868
- Ctr9: ISO from ClinVar PMID:25741868
- Lct: ISO from ClinVar PMID:25741868
- Grin2a: ISO from CTD PMID:21499247; ISO from ClinVar PMID:21499247
- Dmd: ISO from ClinVar PMID:18583217
- Ercc1: ISO from ClinVar; ISO from CTD PMID:21722328
- Eogt: ISO from ClinVar PMID:25741868
- Col3a1: ISO from ClinVar PMID:25741868
- Atrn (attractin): ISO from ClinVar PMID:25741868
- S100a4: ISO from CTD PMID:29179997
- Sf1: ISO from ClinVar; ISO from CTD PMID:22535842
- Rpp38: ISO from CTD PMID:22535842
- Mapk14: ISO from ClinVar | ameliorates, ISO PMID:29907597
- Sdhd: ISO from CTD PMID:25261935
- Aldh1a3 (aldehyde dehydrogenase 1 family, member A3): ISO from CTD PMID:31580832
- Acot9: ISO from ClinVar PMID:25741868
- Bles03: ISO from CTD PMID:22535842
- Hpse: ISO from ClinVar; ISO from CTD PMID:22240343
- Hdac3: ISO PMID:24619412
- Gpam: ISO from CTD PMID:22535842
- Clcn2: ISO from ClinVar PMID:25741868
- Rasa2: ISO from ClinVar; ISO from CTD PMID:26214590
- Gpha2: ISO from CTD PMID:22535842
- Ankrd11: ISO from ClinVar PMID:25741868
- Phyh: ISO from ClinVar PMID:17576681
- Rpgrip1l: ISO from ClinVar PMID:18414213
- Cubn (cubilin): ISO from CTD PMID:22535842; ISO from ClinVar PMID:25741868
- Hikeshi: ISO from CTD PMID:22535842
- Tnf: ISO from CTD PMID:10379864
- Elp1: ISO from ClinVar PMID:25741868
- Nus1: ISO from CTD PMID:22535842
- Itpr1: ISO from ClinVar PMID:25741868
- Fdxr: ISO from ClinVar PMID:25741868
- Ppib: ISO from ClinVar PMID:25741868
- Triobp: ISO from ClinVar PMID:25741868
- Hras: ISO from ClinVar PMID:11150980; ISO from CTD PMID:30619488
- Ehmt2: disease progression, ISO PMID:24658378
- Nbea (neurobeachin): ISO from ClinVar PMID:25741868
- Batf2: ISO from CTD PMID:22535842
- Ppp6c: ISO from ClinVar; ISO from CTD PMID:22842228
- Surf1: ISO from ClinVar PMID:10558868
- Pparg: ISO from CTD PMID:14512786
- Kdm4b: ISO from ClinVar; ISO from CTD PMID:29438700
- Dync2i2: ISO from ClinVar PMID:17576681
- Phkg2: ISO from ClinVar PMID:28492532
- Fermt3: ISO from ClinVar PMID:28492532
- Cdk4 (cyclin-dependent kinase 4): ISO from ClinVar PMID:11756559
- Atp7a: ISO from ClinVar PMID:25741868
- Slc17a5: ISO from CTD PMID:21499247
- Atp13a2: ISO from ClinVar PMID:25741868
- Phka1: ISO from ClinVar PMID:15637709
- Kif22: ISO from ClinVar PMID:28492532
- Aldh18a1: ISO from ClinVar PMID:25741868
- Phgdh: ISO from CTD PMID:21804546
- Irf2bp2: ISO from ClinVar PMID:25741868
- Cox15 (cytochrome c oxidase assembly factor COX15): ISO from ClinVar PMID:28492532
- Myh3: ISO from ClinVar PMID:25741868
- Plxna2: ISO from ClinVar PMID:28492532
- Elac2: ISO from ClinVar PMID:16199547
- Xrcc3 (X-ray repair cross complementing 3): ISO from CTD PMID:11059748; ISO from GAD PMID:15118671
- Ppard: ISO from CTD PMID:28962521
- Faslg: ISO from CTD PMID:16487513 | susceptibility, ISO PMID:16538172
- Actg1: ISO from ClinVar PMID:24033266
- Rnaseh2c: ISO from ClinVar PMID:25500883
- Jakmip2: ISO from CTD PMID:22842228
- Rig1 (RNA sensor RIG-1): ISO from ClinVar PMID:25741868
- Il21: treatment, ISO PMID:22477528
- Kansl1 (KAT8 regulatory NSL complex subunit 1): ISO from ClinVar PMID:25741868
- Lamb2: ISO from ClinVar PMID:20556798
- Ercc5: disease progression, ISO PMID:21390047
- Cib2: ISO from ClinVar PMID:24033266
- Cox10: ISO from ClinVar PMID:22592081
- Cep104: ISO from ClinVar PMID:25741868
- Mtpap: ISO from ClinVar; ISO from CTD PMID:22535842
- Suz12: ISO from ClinVar; ISO from CTD PMID:25119042
- Vegfc: ISO from CTD PMID:17562445
- Nfkbia: ISO PMID:17492467
- Parp1: ISO from CTD PMID:28759004
- Fhip2a: ISO from ClinVar; ISO from CTD PMID:22535842
- Ctla4: ISO from CTD PMID:21802280 | treatment, ISO PMID:23641913
- Dpyd: ISO from ClinVar PMID:10071185
- Ndufa13: ISO from ClinVar PMID:25741868
- Ptprk: ISO from CTD PMID:22535842
- Junb: treatment, ISO PMID:28976960
- Erbb4: ISO from ClinVar; ISO from CTD PMID:19718025
- Lxn: ISO from CTD PMID:17145863
- Morc2: ISO from ClinVar PMID:17576681
- Gstp1: ISO PMID:23568549
- Tspyl4: ISO from CTD PMID:22535842
- Amigo2: treatment, ISO PMID:26553931
- Hk1: ISO from ClinVar PMID:25741868
- Met: ISO from ClinVar; ISO from CTD PMID:29426936
- Mylk3: ISO from ClinVar PMID:25741868
- Lonp1: ISO from ClinVar PMID:28492532
- Diaph1: ISO from ClinVar PMID:24033266
- Sptan1: ISO from ClinVar PMID:25741868
- Chd1l (chromodomain helicase DNA binding protein 1-like): ISO from ClinVar PMID:28492532
- Prdx2: ISO from ClinVar; ISO from CTD PMID:16778180
- Kit: ISO from ClinVar PMID:10224103; ISO from ClinVar PMID:10362788; ISO from ClinVar PMID:15790786 | disease progression, ISO PMID:9310959
- Acd: ISO from ClinVar PMID:28492532
- Hs3st5: ISO from CTD PMID:22535842
- Capn1: ISO from CTD PMID:22535842
- Ccdc88c: ISO from ClinVar PMID:23042809
- Aldh7a1: ISO from ClinVar PMID:16199547
- Sac3d1: ISO from CTD PMID:22535842
- Ppargc1a: ISO from ClinVar | severity, ISO PMID:23416000
- Scn1b: ISO from ClinVar PMID:17576681
- Ager: treatment, ISO PMID:15009731
- Iqch: ISO from CTD PMID:22535842
- Lrp1b: ISO from CTD PMID:22197931 | ameliorates, ISO PMID:31164891
- Ngfr: ISO from CTD PMID:30339727
- Apex1: ISO from ClinVar; ISO from CTD PMID:16373707
- Dnajc1 (DnaJ heat shock protein family (Hsp40) member C1): ISO from CTD PMID:22535842
- Zfyve27: ISO from ClinVar PMID:16826525
- Sec24d: ISO from ClinVar PMID:25741868
- Esr2: severity, ISO PMID:19153340
- Pot1: ISO from ClinVar PMID:24686846; ISO from CTD PMID:24686849; ISO from ClinVar PMID:28492532
- Gaa: ISO from ClinVar PMID:25741868
- Rhob: IDA PMID:12606940
- Sbf2: ISO from ClinVar PMID:28492532
- Vegfa: disease progression, ISO PMID:12946796
- Ift172: ISO from ClinVar PMID:25741868
- Syk: ISO from ClinVar; ISO from CTD PMID:17145863
- Scarb1: ISO from ClinVar PMID:25741868
- Ryr2: ISO from ClinVar PMID:25741868
- Tas2r135: ISO from CTD PMID:21499247
- Coq9: ISO from ClinVar PMID:16199547
- C6: ISO from ClinVar PMID:16199547
- Tsc2: ISO from ClinVar PMID:21309039
- Setdb1: ISO from ClinVar; ISO from CTD PMID:21983785 | severity, ISO PMID:24673285
- Ass1: ISO PMID:12359751
- Flad1: ISO from ClinVar PMID:28492532
- Lck (LCK proto-oncogene, Src family tyrosine kinase): ISO from ClinVar PMID:25741868
- Dctn1: ISO from ClinVar; ISO from ClinVar PMID:17824900
- Piga: ISO from ClinVar PMID:10087994
- Mtap: ISO from CTD PMID:19578364
- Clcn4: ISO from ClinVar PMID:25741868
- Ercc2: ISO from ClinVar PMID:15982307; ISO from ClinVar PMID:24728327 | disease progression, ISO PMID:21390047
- Ubap1 (ubiquitin-associated protein 1): ISO from ClinVar PMID:25741868
- Mmp8: ISO from CTD PMID:19330028
- Rps3: ISO from ClinVar; ISO from CTD PMID:22535842
- Jag2: ISO from ClinVar PMID:25741868
- Ier2: disease progression, ISO PMID:34611309
- Usp6nl: ISO from ClinVar; ISO from CTD PMID:22535842
- Col6a1: ISO from ClinVar PMID:25741868
- Ncor2: ISO from ClinVar PMID:25741868
- Rec8 (REC8 meiotic recombination protein): ISO from CTD PMID:16778180
- Vps33b (VPS33B, late endosome and lysosome associated): ISO from ClinVar PMID:25741868
- Slx4: ISO from ClinVar PMID:17576681
- Myo7a: ISO from ClinVar PMID:16199547; ISO from CTD PMID:22535842
- Cyp2d4: ISO from ClinVar PMID:15159443
- Brca2: ISO from ClinVar PMID:25741868 | susceptibility, ISO PMID:18024013
- Klrk1: ISO from CTD PMID:17295095
- Zfp831: ISO from ClinVar; ISO from CTD PMID:21499247
- Mlana: ISO from CTD PMID:26640592
- Slc35g2: ISO from CTD PMID:16778180
- Nras: ISO from ClinVar PMID:10821536; ISO from ClinVar PMID:12727991; ISO from CTD PMID:22535842; 1 more
- Ndufv3: ISO from ClinVar PMID:24033266
- Rai1 (retinoic acid induced 1): ISO from ClinVar; ISO from CTD PMID:22535842
- Dcbld1 (discoidin, CUB and LCCL domain containing 1): ISO from ClinVar; ISO from CTD PMID:22535842
- Pigg: ISO from ClinVar PMID:28492532
- Pex16: ISO from ClinVar PMID:28492532
- Nf1: ISO from ClinVar PMID:10712197; ISO from CTD PMID:25119042
- Terc: ISO PMID:14654933; ISO PMID:25231748
- Cdkn1a: ISO from ClinVar; ISO PMID:22311377; ISO PMID:9194578
- Trrap: ISO from ClinVar; ISO from CTD PMID:21499247
- Cdkn1c: ISO from ClinVar; ISO from CTD PMID:17145863
- Zfhx3: ISO from ClinVar PMID:25741868
- Pik3ca: ISO from ClinVar PMID:15016963; ISO from ClinVar PMID:15930273
- Epb41: ISO from ClinVar; ISO from CTD PMID:17145863
- Mdm2: ISO from CTD PMID:17210701
- Epor: ISO from ClinVar; ISO from CTD PMID:21860424
- Ifnb1: ISO from CTD PMID:16928243
- P3h1: ISO from ClinVar PMID:25741868
- Khdrbs2: ISO from CTD PMID:21499247
- Tmem126a: ISO from ClinVar PMID:28492532
- Nppa: ISO from CTD PMID:18004088
- Gopc: ISO from CTD PMID:22535842
- Fyb1: ISO from ClinVar PMID:25741868
- Scn10a: ISO from ClinVar PMID:25741868
- Esr1: severity, ISO PMID:19153340
- Kdm7a: ISO PMID:22143793
- Csf2: ISO from CTD PMID:11061616
- Adamts20: ISO from ClinVar; ISO from CTD PMID:21559390
- Dsp (desmoplakin): ISO from ClinVar PMID:16199547
- Brd2: ISO PMID:23950209; ISO from ClinVar PMID:28492532
- Dnmt1: ISO from ClinVar PMID:17576681
- Ehmt1: ISO from ClinVar PMID:25741868
- Casp8: ISO from CTD PMID:18563783
- Lrrc56: ISO from ClinVar; ISO from ClinVar PMID:11150980
- Asip: ISO from CTD PMID:18488027
- Hdac2: ISO from ClinVar; ISO from CTD PMID:22535842
- Sh3bp2: ISO from ClinVar PMID:28492532
- Flcn: ISO from ClinVar PMID:15852235
- Tyr: ISO from CTD PMID:18488027; ISO PMID:22834951 | disease progression, ISO PMID:8609659
- Itch: ISO from ClinVar PMID:25741868
- Taldo1: ISO from ClinVar PMID:25741868
- Syt4: ISO from CTD PMID:21499247
- Cat: ISO from ClinVar; ISO PMID:15224238; ISO PMID:9758419
- Acvrl1: ISO from ClinVar PMID:25741868
- Adcy10: ISO from ClinVar PMID:25741868
- Serpinb6a: ISO from ClinVar PMID:20451170
- Glo1: ISO from CTD PMID:20093988
- Clu: ISO from ClinVar; ISO from CTD PMID:15955107
- Tcn2: ISO from ClinVar PMID:25741868
- Sqstm1: ISO from ClinVar PMID:28492532
- Cdc14a: ISO from ClinVar PMID:24033266
- Dlg2: ISO from CTD PMID:22535842
- Lama1: ISO from ClinVar PMID:25741868
- Lrrk2: ISO from ClinVar PMID:16172858
- Gpd1: ISO from ClinVar PMID:28492532
- Hoxa9: ISO from CTD PMID:16778180
- Ephx3: ISO from CTD PMID:16778180
- Akr1b10: ISO from CTD PMID:21499247
- Kdm4c: ISO from ClinVar; ISO from CTD PMID:29438700
- Tp53bp2: ISO from ClinVar PMID:28492532
- Fbn1: ISO from ClinVar PMID:10533071
- Mir340: ISO from CTD PMID:25043973
- Qpct: ISO from ClinVar; ISO from CTD PMID:17145863
- Bmp4: susceptibility, ISO PMID:19557432
- Trip11: ISO from ClinVar PMID:25741868
- Rac1: ISO from CTD PMID:22842228
- Adamts9: ISO from ClinVar PMID:25741868
- Meltf: ISO from ClinVar; ISO from CTD PMID:16704991
- Atp2c1: ISO from ClinVar PMID:10615129
- Hdac6: ISO from ClinVar; ISO from CTD PMID:22535842
- Kdm4a: ISO from CTD PMID:29438700
- Pacs2: ISO from ClinVar PMID:25741868
- C3: ISO from ClinVar | treatment, ISO PMID:17146472
- Ppp2r3a: ISO from ClinVar PMID:25741868
- Pip4k2a: ISO from ClinVar; ISO from CTD PMID:22535842
- Ccdc63: ISO from ClinVar; ISO from CTD PMID:21499247
- Nt5dc1: ISO from CTD PMID:22535842
- Lta: ISO from ClinVar | disease progression, ISO PMID:9182821
- Abcb6: ISO from ClinVar PMID:25741868
- Mfn2: ISO from ClinVar PMID:16043786
- Cst6: ISO from CTD PMID:22535842
- Mpst: ISO from CTD PMID:25205294
- Cul3: ISO from CTD PMID:22535842
- Mitf: ISO from ClinVar PMID:10578055; ISO PMID:15103749; ISO from ClinVar PMID:22012259; 1 more
- Chi3l1: severity, ISO PMID:16456816
- Retreg1 (reticulophagy regulator 1): ISO from ClinVar PMID:25741868
- Fras1: ISO from ClinVar PMID:25741868
- Tlr7: ISO from ClinVar PMID:25741868
- Hoxb13: ISO from CTD PMID:17145863
- Stn1: ISO PMID:25231748
- Map3k5: ISO from ClinVar; ISO from CTD PMID:22197930
- Rnaseh1: ISO from ClinVar PMID:25741868
- Prss23: ISO from CTD PMID:22535842
- Ros1: ISO from CTD PMID:22535842
- Nadk2: ISO from ClinVar PMID:28492532
- E2f1 (E2F transcription factor 1): ISO from CTD PMID:15574415
- Il2: ISO from CTD PMID:12374674
- Crybg1: ISO from ClinVar; ISO from CTD PMID:22402438
- Duox2 (dual oxidase 2): ISO from ClinVar PMID:33631011
- Col1a2: ISO from ClinVar PMID:25741868
- B3gat3: ISO from ClinVar PMID:25741868
- Slc6a11: ISO from ClinVar; ISO from CTD PMID:21499247
- Cd40: ISO from ClinVar | treatment, ISO PMID:17327609; ISO PMID:22421945
- Rfx6: ISO from CTD PMID:22535842
- Dnmt3a: ISO from ClinVar PMID:24614070
- Slc5a5: ISO from CTD PMID:12489024
- RT1-Ba: susceptibility, ISO PMID:16433795
- Naf1: ISO from ClinVar; ISO PMID:25231748
- Drap1: ISO from CTD PMID:22535842
- Eif4g1: ISO from ClinVar PMID:25741868
- Septin9: ISO from ClinVar PMID:25741868
- Ankrd26: ISO from ClinVar PMID:25741868
- Ubr4: ISO from ClinVar PMID:25741868
- Prex2: ISO from ClinVar PMID:22622578
- Cth: ISO from ClinVar; ISO from CTD PMID:25205294
- Cp: ISO from CTD PMID:23792645
- Suclg2: ISO from ClinVar PMID:17576681
- Neb: ISO from ClinVar PMID:25203624
- Fasn: ISO from ClinVar; ISO from CTD PMID:18770866
- S1pr2: ISO from ClinVar PMID:28492532
- Braf: ISO PMID:16424035; ISO from ClinVar PMID:17551924; ISO from CTD PMID:18421705; 2 more | onset, ISO PMID:25623140 | treatment, ISO PMID:22319199
- Kmt2a: ISO from ClinVar PMID:28492532
- Plcb4: ISO from ClinVar; ISO from CTD PMID:21499247
- Nlrp1a: ISO from ClinVar PMID:25741868
- Cpt2: ISO from ClinVar PMID:10090476
- Tnfrsf19: ISO from ClinVar; ISO from CTD PMID:17187358
- Tnc (tenascin C): ISO from ClinVar; ISO from CTD PMID:22842228
- Pax6: ISO from ClinVar; ISO from CTD PMID:16778180
- Ndrg1: ISO from CTD PMID:15341671
- Tlk2 (tousled-like kinase 2): ISO from ClinVar PMID:25741868
- Ptgs1: ISO from ClinVar PMID:25741868
- Echdc1: ISO from CTD PMID:22535842
- Eln: ISO from ClinVar | disease progression, ISO PMID:11979070; ISO PMID:19032378
- Tmem67 (transmembrane protein 67): ISO from ClinVar PMID:18327255
- Cd33: ISO from ClinVar PMID:25741868
- Aldh1a1 (aldehyde dehydrogenase 1 family, member A1): ISO from ClinVar; ISO from CTD PMID:31580832
- Rin1: ISO from ClinVar; ISO from CTD PMID:22535842
- Rnaset2: ISO from ClinVar; ISO PMID:27014725
- LOC100912356: ISO from CTD PMID:16809738
- Bsg: ISO from ClinVar; ISO from CTD PMID:36574092
- Bzw1: ISO from ClinVar; ISO from CTD PMID:22535842
- Mtmr2: ISO from ClinVar PMID:25741868
- Gnaq: ISO from ClinVar PMID:1328859; ISO from CTD PMID:23432625; ISO from ClinVar PMID:23656586
- Kdr: ISO PMID:21730877; ISO from ClinVar PMID:25148578 | disease progression, ISO PMID:15714119 | treatment, ISO PMID:12415261
- Fas: ISO from ClinVar | susceptibility, ISO PMID:16538172
- Cep164: ISO from ClinVar PMID:25741868
- Aurka: ISO from CTD PMID:22535842
- Rbck1: ISO from ClinVar PMID:17576681
- Phka2: ISO from ClinVar PMID:17689125
- Tcf3: ISO from ClinVar PMID:17576681
- Sipa1 (signal-induced proliferation-associated 1): ISO from ClinVar; ISO from CTD PMID:22535842
- Hbb-b1: ISO from ClinVar PMID:1353069
- Ifng: ISO from CTD PMID:9794839
- Fanca: ISO from ClinVar PMID:15643609
- Dcc: ISO from ClinVar; ISO from CTD PMID:22842228
- Tfpi2: ISO from CTD PMID:17372906
- Jmjd6 (jumonji domain containing 6, arginine demethylase and lysine hydroxylase): ISO from ClinVar; ISO from CTD PMID:30619488
- Tyrp1: ISO from CTD PMID:26640592
- Pomc: ISO from CTD PMID:24412703
- Slc39a12: ISO from ClinVar; ISO from CTD PMID:22535842
- Bcl2l1: disease progression, ISO PMID:17384650
- Exo1: ISO from ClinVar PMID:28492532
- Eda: ISO from CTD PMID:22535842
- Ccnf: ISO from ClinVar PMID:25741868
- Mrpl49: ISO from CTD PMID:22535842
- Cdk2: ISO from CTD PMID:21559390
- Pnpla8: ISO from ClinVar PMID:25741868
- Abcb5: ISO from ClinVar; ISO from CTD PMID:15899824
- Cpt1c: ISO from ClinVar; ISO from CTD PMID:16778180
- Ppp1r14b: ISO from CTD PMID:22535842
- Cplane1: ISO from ClinVar PMID:25741868
- Aars2: ISO from ClinVar PMID:25741868
- Kif18b: ISO from ClinVar; ISO from CTD PMID:31617652
- Lgals3: ISO from CTD PMID:23994248
- Mc1r: ISO PMID:17434924; ISO from ClinVar PMID:17616515; ISO from CTD PMID:19578364; 1 more
- Acer3 (alkaline ceramidase 3): ISO from ClinVar; ISO from CTD PMID:22535842
- Tns2: ISO from ClinVar PMID:28492532
- Ift38: ISO from ClinVar PMID:16199547
- Sdhb (succinate dehydrogenase complex iron sulfur subunit B): ISO from ClinVar PMID:16258955
- Ctps1: ISO from ClinVar PMID:25741868
- Mx2: ISO from CTD PMID:21983787
- Fat4: ISO from ClinVar; ISO from CTD PMID:22197931
- Actn4: ISO from ClinVar PMID:25741868
- Ptpro: ISO from ClinVar; ISO from CTD PMID:21499247
- Vgll2: ISO from CTD PMID:22535842
- Crkl: ISO from ClinVar PMID:25741868
- Sod2: ISO PMID:8541726
- Gpt2 (glutamic--pyruvic transaminase 2): ISO from ClinVar PMID:25741868
- Nfkbie (NFKB inhibitor epsilon): ISO from ClinVar; ISO from CTD PMID:26343386
- F12: ISO from ClinVar PMID:17576681
- Ptk2b: ISO from ClinVar; ISO from CTD PMID:19718025
- Cdkn2a (cyclin-dependent kinase inhibitor 2A): ISO from ClinVar PMID:10389768; ISO PMID:12538879; ISO from CTD PMID:24495407 | susceptibility, ISO PMID:9168184
- Syne1: ISO from ClinVar PMID:25401298
- Rac2: ISO from ClinVar; ISO from CTD PMID:17145863
- Brip1: ISO from ClinVar PMID:26315354
- Cd274: ISO from CTD PMID:20143437
- Hoga1: ISO from ClinVar PMID:17576681
- Rlim: ISO from ClinVar PMID:25741868
- Brd4: ISO from ClinVar; ISO PMID:23950209
- Cnnm1: ISO from CTD PMID:16778180
- Tlr4: ISO from ClinVar; ISO PMID:22552381; ISO from CTD PMID:22842228
- Map2k2: ISO from ClinVar; ISO from CTD PMID:22197931; ISO from ClinVar PMID:24265153
- Sox2: disease progression, ISO PMID:21410764
- Cav1: disease progression, ISO PMID:22134245
- Rubcn: ISO from ClinVar PMID:25741868
- Sema3e: ISO from ClinVar PMID:25741868
- Ptch1: ISO from ClinVar PMID:28492532
- Tert: ISO PMID:14654933; ISO from CTD PMID:20856939; ISO PMID:25231748
- Dsc1: ISO from CTD PMID:22197931
- Sbds: ISO from ClinVar PMID:25741868
- Atrx: disease progression, ISO PMID:24468746
- Clns1a: ISO from CTD PMID:22535842
- Dld: ISO from ClinVar PMID:25741868
- Lrp5 (LDL receptor related protein 5): ISO from ClinVar PMID:15024691
- Pole: ISO from ClinVar PMID:24788313
- Nuf2: disease progression, ISO PMID:27237743
- Slc25a45 (solute carrier family 25, member 45): ISO from CTD PMID:22535842
- Ep300: ISO from CTD PMID:23698071
- Dnajc15: ISO from ClinVar; ISO from CTD PMID:17145863
- Atm: ISO from ClinVar PMID:10677309; ISO from CTD PMID:21983787
- Tmem132b: ISO from ClinVar; ISO from CTD PMID:21499247
- Nfkb1: ISO PMID:17492467
- Washc5 (WASH complex subunit 5): ISO from ClinVar PMID:25741868
- Slc45a2: ISO from CTD PMID:18563784
- Grm3: ISO from ClinVar; ISO from CTD PMID:21946352
- Vldlr: ISO from ClinVar PMID:25741868
- Zfp438: ISO from CTD PMID:22535842
- Nup205: ISO from ClinVar PMID:25741868
- Ctcf: ISO from ClinVar PMID:25741868
- Stip1: ISO from CTD PMID:22535842
- Pax4: ISO from CTD PMID:18949370
- Mapk1 (mitogen activated protein kinase 1): ISO from ClinVar | treatment, ISO PMID:28976960
- Map3k9: ISO from ClinVar; ISO from CTD PMID:22197930
- Cdc50b: ISO from CTD PMID:16778180
- Flt1: ISO from ClinVar; ISO from CTD PMID:19718025; ISO PMID:21730877
- Ptpn11: ISO from ClinVar PMID:25741868
- Wfdc1: ISO from CTD PMID:17145863
- Pkmyt1: ISO from ClinVar; ISO from CTD PMID:22535842
- Col7a1: ISO from ClinVar PMID:19814614
- F2rl1: ISO from CTD PMID:17145863
- Col4a1: ISO from ClinVar PMID:17078022
- Myh14: ISO from ClinVar PMID:24033266
- Als2: ISO from ClinVar PMID:28492532
- Pter: ISO from CTD PMID:22535842
- Epo: ISO from CTD PMID:15743794
- Dscaml1: ISO from ClinVar PMID:25741868
- Ift74: ISO from ClinVar PMID:28492532
- mt-Nd1: ISO from ClinVar PMID:25741868
- Gper1: severity, ISO PMID:28467693
- Il1rn: ISO PMID:8168095
- Pramex1: ISO from CTD PMID:16179254; ISO PMID:27505074; ISO PMID:9047241
- Ca12: ISO from ClinVar PMID:25741868
- Bcl2: severity, ISO PMID:8783649
- Gdf15: ISO from CTD PMID:17145863
- Polr3a: ISO from ClinVar PMID:16199547
- Eng: treatment, ISO PMID:23076642
- Pum1: ISO from ClinVar PMID:25741868
- Vps45: ISO from ClinVar PMID:25741868
- Pts: ISO from ClinVar PMID:36313470
- Cbs: ISO from CTD PMID:25205294
- Mgmt (O-6-methylguanine-DNA methyltransferase): IEP PMID:20182810; ISO from ClinVar
- Pmel: ISO from ClinVar; ISO from CTD PMID:26640592
- Egln3: ISO from ClinVar PMID:25741868
- Socs1: ameliorates, ISO PMID:19469017
- Ryr1: ISO from ClinVar PMID:28492532
- Kdm1a: ISO from CTD PMID:29438700
- Slc15a2: ISO from ClinVar; ISO from CTD PMID:22842228
- Rpgr: ISO from ClinVar PMID:24033266
- Wdr74: ISO from CTD PMID:22535842
- Pdcd1: ISO from CTD PMID:21802280 | treatment, ISO PMID:27760326
- Spata7 (spermatogenesis associated 7): ISO from ClinVar PMID:25741868
- Spg11: ISO from ClinVar PMID:19466474
- Hoxd12: ISO from CTD PMID:16778180
- Dhcr7: ISO from ClinVar PMID:24813812
- Map3k6: ISO from ClinVar PMID:25741868
- Vdr: disease progression, ISO PMID:10690530 | severity, ISO PMID:19105801
- Csf3: ISO from ClinVar; ISO from CTD PMID:16120623
- Pik3cd: ISO from ClinVar PMID:25741868
- Arl2: ISO from CTD PMID:22535842
- Arl5b: ISO from CTD PMID:22535842
- Ptgs2: ISO from CTD PMID:17145863
- Stk11: ISO from ClinVar PMID:10201537; ISO from ClinVar PMID:10208439; ISO from ClinVar PMID:11668633
- Hspa1b: ISO from CTD PMID:26984758
- Incenp: ISO from ClinVar; ISO from CTD PMID:22535842
- Pmpcb: ISO from ClinVar PMID:28492532
- Pigt: ISO from ClinVar PMID:25741868
- Dmxl2: ISO from ClinVar PMID:25741868
- Pten: ISO from ClinVar PMID:10866302; ISO from CTD PMID:10978354; ISO from ClinVar PMID:10978354; 1 more
- Arnt: ISO from CTD PMID:21983785
- Blk (BLK proto-oncogene, Src family tyrosine kinase): ISO from ClinVar PMID:16199547
- Sptb: ISO from ClinVar PMID:25741868
- Icam1: ISO from ClinVar | disease progression, ISO PMID:8599446
- Ift81: ISO from ClinVar PMID:25741868
- Ireb2: ISO from ClinVar PMID:25741868
- Rax: ISO from CTD PMID:16778180
- Utp4: ISO from ClinVar PMID:28492532
- Gab2: ISO from CTD PMID:22535842
- Gjb2: ISO from ClinVar PMID:12792423
- Myo1c: ISO from ClinVar PMID:25741868
- Tpo: ISO from ClinVar PMID:11061528
- Mars1: ISO from ClinVar PMID:25741868
- Arpc2: ISO from ClinVar; ISO PMID:19332774
- Col2a1: ISO from CTD PMID:16778180; ISO from ClinVar PMID:28492532
- Ddr2: ameliorates, ISO PMID:24293323
- Il17d: severity, ISO PMID:31244826
- Map2k1: ISO from CTD PMID:22197931
- Ret: ISO from ClinVar PMID:25741868
- Il1rapl1 (interleukin 1 receptor accessory protein-like 1): ISO from ClinVar; ISO from CTD PMID:22535842

Genes annotated directly: ISO from ClinVar (4788):
A4gnt, Aacs, Aadat, Aamp, Aars1, Aasdh, Aass, Aatk, Abca1, Abca12, Abca13, Abca2, Abca3, Abca5, Abca6, Abca7, Abca8, Abcb1a, Abcb4, Abcb9, Abcc1, Abcc10, Abcc12, Abcc3, Abcc4,
Abcc5, Abcc8, Abcc9, Abcd2, Abcf1, Abcf3, Abcg1, Abcg2, Abhd11, Abhd17a, Abhd18, Abi1, Abi3, Abi3bp, Abl1, Ablim2, Ablim3, Abraxas2, Abtb1, Abtb2, Acaa1a, Acaca, Acacb, Acad10, Acad8,
Acad9, Acadsb, Acan, Acap1, Acap3, Accs, Accsl, Ace, Ace2, Ackr2, Aco1, Acot11, Acot8, Acox2, Acp1, Acp6, Acsbg1, Acsl1, Acsl3, Acsl4, Acsm5, Acss2, Acss3, Actb, Actl6a,
Actn1, Actn2, Actr3b, Actr5, Actr8, Acvr1, Acy3, Adam10, Adam12, Adam19, Adam21, Adam22, Adam23, Adam32, Adam8, Adamts12, Adamts13, Adamts17, Adamts19, Adamts3, Adamts7, Adamtsl1, Adamtsl3, Adamtsl5, Adap2,
Adarb1, Adck5, Adcy1, Adcy2, Adcy4, Adcy7, Add1, Add2, Add3, Adgrb1, Adgrd1, Adgre1, Adgre5, Adgrg4, Adgrg5, Adgrg6, Adgrl3, Adh5, Adh7, Adipor1, Adissp, Adm, Adpgk, Adrm1, Adsl,
Adss2, Afap1, Afdn, Aff1, Aff2, Aff3, Aga, Agbl2, Agl, Agmat, Agmo, Ago1, Ago2, Ago3, Ago4, Agps, Agt, Agtpbp1, Agtrap, Ahcyl1, Ahcyl2, Ahi1, Ahnak, Ahnak2, Ahsa1,
Aifm2, Aifm3, Aig1, Ak4, Ak5, Ak7, Ak8, Ak9, Akap1, Akap11, Akap13, Akap3, Akap6, Akap8, Aknad1, Akr1a1, Akr1d1, Akt1s1, Akt3, Alas1, Alas2, Alb, Aldh16a1, Aldh1l1, Aldh1l2,
Aldh3a1, Aldh3b2, Aldh3b3, Aldh5a1, Aldh9a1, Aldoc, Alg1, Alg12, Alg13, Alg5, Alg6, Alk, Alkbh2, Alkbh3, Allc, Alms1, Alox5, Alpk2, Alpk3, Alx3, Ambn, Ambp, Ambra1, Amer1, Amfr,
Ammecr1, Ammecr1l, Amph, Anapc1, Anapc16, Anapc4, Angptl4, Angptl6, Ank1, Ank2, Ank3, Ankdd1a, Ankfn1, Ankfy1, Ankib1, Ankmy1, Ankra2, Ankrd12, Ankrd17, Ankrd22, Ankrd42, Ankrd45, Ankrd52, Ankrd55, Ankrd6,
Anks1a, Anks1b, Anks6, Ankzf1, Anln, Ano1, Ano2, Ano9, Anp32e, Antxr1, Antxr2, Anxa1, Anxa11, Anxa2, Anxa4, Anxa5, Anxa6, Anxa9, Aoc2-ps1, Ap1b1, Ap1g1, Ap2a1, Ap2b1, Ap3b1, Ap3d1,
Ap3m2, Ap3s1, Ap4m1, Apba1, Apba2, Apba3, Apbb1, Apbb2, Apeh, Apex2, Aph1b, Apip, Aplf, Apmap, Apobec2, Apobr, Apoc1, Apol2, Apoo, Appbp2, Appl1, Aprt, Aptx, Araf, Arap1,
Arap2, Arel1, Arf5, Arfgap1, Arfgap3, Arfgef1, Arfgef2, Arfgef3, Arfip1, Arfip2, Arhgap1, Arhgap10, Arhgap12, Arhgap17, Arhgap18, Arhgap21, Arhgap22, Arhgap24, Arhgap26, Arhgap27, Arhgap29, Arhgap30, Arhgap32, Arhgap35, Arhgap39,
Arhgap4, Arhgap9, Arhgef1, Arhgef10, Arhgef10l, Arhgef11, Arhgef12, Arhgef17, Arhgef18, Arhgef2, Arhgef25, Arhgef26, Arhgef4, Arhgef40, Arhgef6, Arhgef7, Arid1a, Arid1b, Arid2, Arid3a, Arid4a, Arid5b, Arih2, Arl11, Armc10,
Armc12, Armc2, Armc5, Armc6, Armc8, Armc9, Armcx3, Arnt2, Arpc1b, Arpp19, Arrb2, Arrdc2, Arsa, Arsb, Arsg, Arsi, Arsk, Arsl, Art3, Arvcf, Asap2, Asap3, Asb1, Asb15, Asb17,
Asb2, Ascc1, Ascc2, Ascc3, Ash1l, Asic2, Asic3, Asmtl, Asph, Asphd2, Aspm, Aspscr1, Asrgl1, Astl, Astn1, Astn2, Atad2, Atf6, Atf7ip, Atg16l1, Atg2a, Atg2b, Atg3, Atg4b, Atg4c,
Atg4d, Atg7, Atg9a, Atl2, Atmin, Atn1, Atosa, Atosb, Atox1, Atp10a, Atp10b, Atp10d, Atp11c, Atp1a1, Atp2a1, Atp2b1, Atp2b2, Atp2b3, Atp5f1a, Atp5f1b, Atp5mc2, Atp5pb, Atp5pf, Atp6ap1, Atp6ap2,
Atp6v0a4, Atp6v0b, Atp6v1c1, Atp6v1h, Atp7b, Atp8a1, Atp8b2, Atp8b4, Atp9a, Atp9b, Atr, Atrnl1, Atxn1, Atxn2, Atxn2l, Atxn7, Aup1, Axdnd1, Axin1, Axl, Azin2, B2m, B3gnt4, B4galnt1, B4galnt3,
B4galnt4, B4galt2, Baat, Bace1, Bace2, Bach2, Bahcc1, Baiap2, Baiap2l2, Baiap3, Bak1, Banf2, Bank1, Banp, Bard1, Barhl1, Baz1a, Baz1b, Baz2a, Bbc3, Bbs4, Bbs7, Bbs9, Bcar1, Bcar3,
Bcas3, Bcat1, Bcat2, Bcl2l14, Bcl7a, Bcl7b, Bclaf1, Bco1, Bco2, Bdp1, Bend2, Bend3, Bend4, Bicd1, Bicd2, Bik, Bin3, Birc3, Birc6, Blm, Blmh, Bltp1, Bltp2, Bltp3a, Blzf1,
Bmf, Bmp1, Bmp2, Bmp6, Bmp7, Bmpr1b, Bms1, Bmx, Bnc2, Boc, Bod1l1, Boll, Bop1, Bora, Bpifb2, Bpnt1, Bptf, Brat1, Brd1, Brd8, Brd9, Brf1, Brms1, Brms1l, Brpf3,
Brsk1, Brsk2, Brwd1, Brwd3, Bsdc1, Bst1, Btaf1, Btbd2, Btbd8, Btbd9, Btf3, Btg4, Btrc, Bub1, Bud13, Bud23, C11h21orf91, C15h8orf58, C16h19orf44, C19h16orf46, C19h19orf53, C1h10orf88, C1h11orf42, C1h9orf40, C1rl,
C2, C20h6orf89, C2cd2, C2cd2l, C2cd3, C2cd5, C2h1orf162, C5h1orf159, C7, C7h12orf42, C7h12orf54, C7h12orf56, Ca10, Ca14, Ca7, Ca9, Cab39l, Cabin1, Cables1, Cabp1, Cabp7, Cacfd1, Cachd1, Cacna1b, Cacna1d,
Cacna1f, Cacna1i, Cacna2d3, Cacna2d4, Cacnb1, Cacnb3, Cacng7, Cactin, Cacul1, Cad, Cadm1, Cadps, Cadps2, Cage1, Calcoco1, Calr, Calu, Camk1d, Camk1g, Camk2d, Camkk1, Camsap1, Camta2, Cand2, Cap1,
Capg, Capn10, Capn12, Capn3, Capn5, Capn7, Caprin1, Caprin2, Capza2, Card10, Card11, Carf, Carmil1, Carmil2, Carns1, Cars1, Cars2, Casc3, Cask, Caskin2, Casp6, Casp7, Casq2, Cass4, Cast,
Casz1, Catspert, Cavin4, Cbfa2t2, Cbl, Cblb, Cblc, Cbx4, Cbx5, Cbx6, Cc2d1b, Ccar1, Ccdc106, Ccdc12, Ccdc125, Ccdc136, Ccdc142, Ccdc146, Ccdc15, Ccdc159, Ccdc17, Ccdc170, Ccdc171, Ccdc178, Ccdc181,
Ccdc191, Ccdc3, Ccdc30, Ccdc32, Ccdc42, Ccdc47, Ccdc62, Ccdc69, Ccdc7b, Ccdc80, Ccdc81, Ccdc88a, Ccdc91, Ccdc92, Ccdc93, Ccdc9b, Cchcr1, Ccl12, Ccn1, Ccna1, Ccna2, Ccne1, Ccne2, Ccng2, Ccnk,
Ccnl1, Ccnq, Ccnt2, Ccr2, Ccr7, Ccser1, Ccser2, Cct2, Cct3, Cct6a, Cd109, Cd160, Cd163, Cd1d1, Cd200, Cd209d, Cd22, Cd276, Cd300a, Cd300c, Cd300lb, Cd36, Cd4, Cd44, Cd48,
Cd63, Cd70, Cd74, Cd79a, Cd81, Cd86, Cdadc1, Cdc123, Cdc14b, Cdc25a, Cdc25b, Cdc27, Cdc37l1, Cdc42bpa, Cdc42se2, Cdc45, Cdc50a, Cdc5l, Cdc6, Cdc7, Cdca2, Cdca5, Cdca7, Cdca7l, Cdca8,
Cdcp1, Cdh1, Cdh17, Cdh18, Cdh19, Cdh2, Cdh23, Cdh24, Cdh4, Cdh5, Cdh6, Cdh7, Cdh8, Cdhr2, Cdhr3, Cdk10, Cdk11b, Cdk12, Cdk13, Cdk14, Cdk17, Cdk18, Cdk19, Cdk20, Cdk5rap2,
Cdk5rap3, Cdk8, Cdkl2, Cdkl5, Cdkn2aip, Cdo1, Cdon, Cdt1, Cdv3, Cecr2, Celf1, Celf3, Celsr1, Celsr2, Celsr3, Cemip2, Cenatac, Cenpc, Cenpe, Cenph, Cenpi, Cenpl, Cenpo, Cenpq, Cenpx

Disease: melanoma
A cell type cancer that has material basis in abnormally proliferating cells derives from melanocytes which are found in skin, the bowel and the eye.
Identifier: DOID:1909
Synonyms: Malignant Melanoma; malignant melanomas; Malignant Melanoma, Somatic; melanomas; naevocarcinoma
Parent terms: is a cell type cancer; is a Nevi and Melanomas
Child terms with annotated genes: melanoma and neural system tumor syndrome (1); amelanotic melanoma (1); uveal melanoma (797); familial melanoma (13); skin melanoma (56); Skin/Hair/Eye Pigmentation, Variation In, 3 (1); Experimental Melanoma (23); Melanoma-Pancreatic Cancer Syndrome (1)
